SRD5A3 (Homo sapiens): relations recorded in curated interaction databases

SRD5A3 interacts with ADK (IntAct/BioGRID) [PMID 21988832]; ESR2 (BioGRID) [PMID 29509190]; HNRNPL (BioGRID) [PMID 28611215]; NUDT15 (IntAct/BioGRID) [PMID 21988832].